Organism: Canis lupus familiaris
Source: Gene Ontology annotations
Aspect: molecular function
Evidence codes: IBA biological aspect of ancestor; IEA electronic annotation

Genes annotated directly (2):
- CEPT1 (choline/ethanolamine phosphotransferase 1): enables, IEA; IBA
- CHPT1 (choline phosphotransferase 1): enables, IEA; IBA

GO term: diacylglycerol cholinephosphotransferase activity
Catalysis of the reaction: CDP-choline + 1,2-diacylglycerol = CMP + a phosphatidylcholine.
Identifier: GO:0004142
Parent terms: is a CDP-alcohol phosphatidyltransferase activity
